H4C4 (Homo sapiens): relations recorded in curated interaction databases (part 3 of 3)

H4C4 interacts with RIN3 (IntAct/BioGRID) [PMID 32552912]; RING1 (BioGRID) [PMID 30804502]; RIOK1 (BIND/BioGRID) [PMID 15688035, 21081503]; RMI1 (BioGRID) [PMID 30804502]; RMI2 (BioGRID) [PMID 30804502]; RNF113A (BioGRID) [PMID 35819319]; RNF123 (BioGRID) [PMID 29676528]; RNF168 (BioGRID) [PMID 30804502]; RNF169 (BioGRID) [PMID 30804502]; RNF2 (BioGRID) [PMID 21596310, 24457600, 30804502]; RNF20 (BioGRID) [PMID 21443952, 30804502]; RNF208 (BioGRID) [PMID 31862882]; RNF4 (BioGRID) [PMID 29180619, 32521226]; RNF40 (BioGRID) [PMID 30804502]; RNF8 (BioGRID) [PMID 35831895]; RNGTT (BIND) [PMID 15688035]; RNLS (IntAct) [PMID 30456273]; RNPS1 (BioGRID) [PMID 30804502]; RO60 (BioGRID) [PMID 22863883]; RPA1 (BioGRID) [PMID 27248496, 30804502]; RPA2 (BioGRID) [PMID 27248496, 30804502]; RPA3 (BioGRID) [PMID 27248496, 30804502]; RPL10 (BioGRID) [PMID 30804502]; RPL10A (BioGRID) [PMID 30804502]; RPL11 (BioGRID) [PMID 30804502].
H4C4 interacts with RPL12 (BioGRID) [PMID 30804502]; RPL13 (BioGRID) [PMID 30804502]; RPL13A (BioGRID) [PMID 30804502]; RPL14 (BioGRID) [PMID 30804502]; RPL15 (BioGRID) [PMID 30804502]; RPL17 (BioGRID) [PMID 30804502]; RPL18 (BioGRID) [PMID 30804502]; RPL18A (BioGRID) [PMID 30804502]; RPL19 (BioGRID) [PMID 30804502]; RPL21 (BioGRID) [PMID 30804502]; RPL22 (BioGRID) [PMID 30804502]; RPL23 (BioGRID) [PMID 30804502]; RPL23A (BIND/BioGRID) [PMID 15688037, 30804502]; RPL24 (BioGRID) [PMID 22863883, 30804502]; RPL26 (BioGRID) [PMID 30804502]; RPL27 (BioGRID) [PMID 30804502]; RPL27A (BioGRID) [PMID 30804502]; RPL28 (BioGRID) [PMID 30804502]; RPL29 (BioGRID) [PMID 30804502]; RPL3 (BioGRID) [PMID 30804502]; RPL31 (BioGRID) [PMID 30804502]; RPL32 (BioGRID) [PMID 30804502]; RPL34 (BioGRID) [PMID 30804502]; RPL35 (BioGRID) [PMID 30804502]; RPL35A (BioGRID) [PMID 30804502].
H4C4 interacts with RPL36 (BioGRID) [PMID 30804502]; RPL36A (BioGRID) [PMID 30804502]; RPL38 (BioGRID) [PMID 30804502]; RPL39 (BIND) [PMID 15688035]; RPL4 (BioGRID) [PMID 30804502]; RPL5 (BioGRID) [PMID 30804502]; RPL6 (BioGRID) [PMID 30598506, 30804502]; RPL7 (BioGRID) [PMID 30804502]; RPL7A (BioGRID) [PMID 30804502]; RPL7L1 (BioGRID) [PMID 30804502]; RPL8 (BioGRID) [PMID 30804502]; RPLP1 (BioGRID) [PMID 30804502]; RPLP2 (BioGRID) [PMID 30804502]; RPN1 (BioGRID) [PMID 30804502]; RPN2 (BioGRID) [PMID 30804502, 34079125]; RPP38 (BioGRID) [PMID 30804502]; RPRD1B (BioGRID) [PMID 27248496, 30804502]; RPRD2 (BioGRID) [PMID 30804502]; RPS10 (BioGRID) [PMID 30804502]; RPS11 (BioGRID) [PMID 30804502]; RPS12 (BioGRID) [PMID 30804502]; RPS13 (BioGRID) [PMID 30804502]; RPS14 (BioGRID) [PMID 30804502]; RPS15 (BioGRID) [PMID 33961781]; RPS16 (DIP) [PMID 26751069].
H4C4 interacts with RPS17 (BioGRID) [PMID 30804502]; RPS18 (BioGRID) [PMID 30804502]; RPS19 (BioGRID) [PMID 30804502]; RPS2 (BioGRID) [PMID 30804502]; RPS20 (BioGRID) [PMID 30804502]; RPS23 (BioGRID) [PMID 30804502]; RPS25 (BioGRID) [PMID 30804502]; RPS27A (IntAct/BioGRID) [PMID 24502978, 30021884, 30804502]; RPS28 (BioGRID) [PMID 30804502]; RPS3A (IntAct/BioGRID) [PMID 30021884, 30804502]; RPS4X (BioGRID) [PMID 30804502]; RPS5 (BioGRID) [PMID 30804502]; RPS6 (BioGRID) [PMID 30804502]; RPS6KA3 (IntAct/BioGRID) [PMID 31980649]; RPS6KA5 (BioGRID) [PMID 15010469]; RPS7 (BioGRID) [PMID 30804502]; RPS8 (BioGRID) [PMID 30804502]; RRBP1 (BioGRID) [PMID 27248496, 30804502]; RREB1 (BioGRID) [PMID 30804502]; RRM2B (BIND) [PMID 15765097]; RRP1 (BioGRID) [PMID 27248496, 30804502]; RRP12 (BioGRID) [PMID 27248496, 30804502]; RRP15 (BioGRID) [PMID 30804502]; RRP1B (IntAct/BioGRID) [PMID 19710015, 30804502]; RRP7A (BioGRID) [PMID 30804502].
H4C4 interacts with RRP8 (BioGRID) [PMID 30804502]; RRP9 (BioGRID) [PMID 30804502]; RSF1 (BioGRID) [PMID 28855339, 35831314]; RSL1D1 (BioGRID) [PMID 30804502]; RSL24D1 (BioGRID) [PMID 30804502]; RSRC1 (BioGRID) [PMID 30804502]; RTCB (BioGRID) [PMID 27248496, 30804502]; RTN1 (BioGRID) [PMID 33961781]; RTRAF (BioGRID) [PMID 27248496]; RUFY1 (BioGRID) [PMID 36282215]; RUNX1 (BioGRID) [PMID 30804502]; RUVBL1 (IntAct/BioGRID) [PMID 24463511, 29643506, 30804502]; RUVBL2 (IntAct/BioGRID) [PMID 24463511, 29643506, 30804502, 35271311]; RYBP (BioGRID) [PMID 30804502]; SAFB (BioGRID) [PMID 30804502]; SAFB2 (BioGRID) [PMID 30804502]; SAMD1 (BioGRID) [PMID 30804502]; SAMD4A (BioGRID) [PMID 30804502]; SAP130 (BioGRID) [PMID 30804502]; SAP18 (BioGRID) [PMID 30804502]; SAP30 (BioGRID) [PMID 30804502]; SAP30BP (BioGRID) [PMID 30804502]; SAP30L (BioGRID) [PMID 30804502]; SAR1A (BioGRID) [PMID 35844135]; SART1 (BioGRID) [PMID 30804502].
H4C4 interacts with SCAF1 (BioGRID) [PMID 30804502]; SCAF11 (BioGRID) [PMID 30804502]; SCAF4 (BioGRID) [PMID 30804502]; SCARA5 (BIND) [PMID 15765097]; SCD (BioGRID) [PMID 30804502]; SCHIP1 (BIND) [PMID 15688037]; SCML2 (BioGRID) [PMID 27248496, 30804502]; SDCBP (BioGRID) [PMID 30804502]; SEC22B (BioGRID) [PMID 30804502]; SEC23A (BioGRID) [PMID 22863883]; SEC24C (BioGRID) [PMID 27248496]; SEC61B (BioGRID) [PMID 30804502]; SEC63 (BIND) [PMID 15688035]; SEH1L (BioGRID) [PMID 30804502]; SENP2 (BioGRID) [PMID 29969578]; SENP3 (BioGRID) [PMID 30804502]; SEPTIN7 (BioGRID) [PMID 27248496]; SET (BioGRID) [PMID 11163245]; SETD1A (BioGRID) [PMID 27248496]; SETD2 (BioGRID) [PMID 30804502]; SETD7 (BioGRID) [PMID 11779497, 15525938]; SETDB1 (IntAct/BioGRID) [PMID 11959841, 32814053]; SETX (BioGRID) [PMID 30804502]; SF1 (BioGRID) [PMID 22863883, 30804502]; SF3A1 (BioGRID) [PMID 30804502].
H4C4 interacts with SF3A2 (BioGRID) [PMID 30804502]; SF3A3 (BioGRID) [PMID 30804502]; SF3B1 (BioGRID) [PMID 30804502]; SF3B2 (BioGRID) [PMID 30804502]; SF3B3 (IntAct/BioGRID) [PMID 24502978, 30804502]; SF3B4 (BioGRID) [PMID 30804502]; SF3B5 (BioGRID) [PMID 30804502]; SFMBT1 (IntAct/BioGRID) [PMID 17599839, 30804502]; SFPQ (BioGRID) [PMID 30804502]; SFSWAP (BioGRID) [PMID 30804502]; SGF29 (BioGRID) [PMID 30804502]; SGK1 (BIND) [PMID 15688035]; SHANK1 (IntAct/BioGRID) [PMID 30021884]; SHMT1 (BioGRID) [PMID 22863883]; SHPRH (IntAct/BioGRID) [PMID 28514442, 31434570, 33961781]; SHQ1 (BIND) [PMID 15688037]; SIAH1 (IntAct/BioGRID) [PMID 25416956]; SIN3A (BioGRID) [PMID 27248496, 30804502]; SIN3B (BioGRID) [PMID 30804502]; SINHCAF (BioGRID) [PMID 22865885, 30804502]; SIRT1 (BIND) [PMID 15469825]; SIRT2 (IntAct) [PMID 21081649]; SIRT3 (BioGRID) [PMID 31108370]; SIRT6 (BioGRID) [PMID 33961781, 34244565]; SIRT7 (BioGRID) [PMID 16618798, 30804502].
H4C4 interacts with SIX2 (BioGRID) [PMID 30804502]; SIX4 (BioGRID) [PMID 30804502]; SKI (BioGRID) [PMID 30804502]; SKIL (BioGRID) [PMID 30804502]; SKOR1 (IntAct) [PMID 24502978]; SKP1 (BioGRID) [PMID 27248496, 30804502]; SLC16A11 (IntAct) [PMID 28666119]; SLC25A3 (BioGRID) [PMID 30804502]; SLC25A4 (BioGRID) [PMID 30804502]; SLC25A5 (IntAct/BioGRID) [PMID 24502978, 30804502]; SLC25A6 (BioGRID) [PMID 30804502]; SLC27A2 (BioGRID) [PMID 30804502]; SLC27A4 (BioGRID) [PMID 30804502]; SLC37A1 (BIND) [PMID 15345777]; SLC7A5 (BioGRID) [PMID 30804502]; SLF1 (BioGRID) [PMID 30804502]; SLF2 (BioGRID) [PMID 30804502]; SLFN11 (BioGRID) [PMID 33536335]; SLFN5 (BioGRID) [PMID 30804502]; SLTM (BioGRID) [PMID 30804502]; SLX9 (BioGRID) [PMID 30804502]; SMAD4 (BioGRID) [PMID 30804502]; SMARCA4 (BioGRID) [PMID 17274598, 30804502]; SMARCA5 (IntAct/BioGRID) [PMID 11691835, 16917504, 27248496, 30804502]; SMARCB1 (IntAct/BioGRID) [PMID 27248496, 30804502, 31759698].
H4C4 interacts with SMARCC1 (BioGRID) [PMID 30804502]; SMARCD1 (BioGRID) [PMID 27248496]; SMARCE1 (BioGRID) [PMID 30804502]; SMC1A (BioGRID) [PMID 30804502]; SMC2 (BioGRID) [PMID 30804502]; SMC4 (BioGRID) [PMID 27248496]; SMCHD1 (BioGRID) [PMID 27248496, 30804502]; SMN1 (BioGRID) [PMID 19928837, 30804502]; SMN2 (BioGRID) [PMID 19928837, 30804502]; SMNDC1 (BioGRID) [PMID 30804502]; SMU1 (BioGRID) [PMID 30804502]; SMYD3 (IntAct/BioGRID) [PMID 24981860]; SNIP1 (BioGRID) [PMID 30804502]; SNRNP200 (BioGRID) [PMID 30804502]; SNRNP27 (BioGRID) [PMID 30804502]; SNRNP40 (BioGRID) [PMID 30804502, 37689310]; SNRNP70 (BioGRID) [PMID 30804502]; SNRPA (BioGRID) [PMID 30804502]; SNRPA1 (BioGRID) [PMID 30804502]; SNRPB2 (BioGRID) [PMID 30804502]; SNRPC (BioGRID) [PMID 30804502]; SNRPD1 (BioGRID) [PMID 30804502]; SNRPD2 (BioGRID) [PMID 30804502]; SNRPD3 (BioGRID) [PMID 27248496, 30804502]; SNRPE (BioGRID) [PMID 30804502].
H4C4 interacts with SNRPF (BIND/BioGRID) [PMID 15616580, 30804502]; SNRPG (BioGRID) [PMID 30804502]; SNRPN (BioGRID) [PMID 27248496, 30804502]; SNU13 (BioGRID) [PMID 30804502]; SNW1 (BioGRID) [PMID 30804502]; SNX3 (BIND) [PMID 15688035]; SOAT1 (BioGRID) [PMID 30804502]; SOAT2 (BIND) [PMID 15616580]; SOD1 (BIND) [PMID 15345777]; SON (BioGRID) [PMID 30804502]; SP1 (BIND/BioGRID) [PMID 15616580, 30804502]; SP110 (BioGRID) [PMID 30804502]; SP2 (BioGRID) [PMID 30804502]; SPCS2 (BioGRID) [PMID 30804502]; SPDL1 (BioGRID) [PMID 30258100]; SPEN (BioGRID) [PMID 30804502]; SPHK1 (IntAct) [PMID 24759103]; SPOP (BioGRID) [PMID 32905556]; SPRTN (BioGRID) [PMID 33567341]; SPTA1 (BioGRID) [PMID 30804502]; SPTAN1 (BioGRID) [PMID 27248496]; SPTBN1 (BioGRID) [PMID 27248496]; SPTY2D1 (BioGRID) [PMID 30804502, 33961781]; SQOR (BioGRID) [PMID 30804502]; SRBD1 (BioGRID) [PMID 30804502].
H4C4 interacts with SRC (BioGRID) [PMID 33961781]; SRCAP (IntAct/BioGRID) [PMID 24463511, 27248496, 30804502]; SREBF1 (BioGRID) [PMID 30804502]; SRFBP1 (BioGRID) [PMID 30804502]; SRP14 (BioGRID) [PMID 30804502]; SRP72 (BioGRID) [PMID 27248496]; SRP9 (BioGRID) [PMID 30804502]; SRPRA (BioGRID) [PMID 30804502]; SRPRB (BioGRID) [PMID 30804502]; SRRM1 (BioGRID) [PMID 30804502]; SRRM2 (BioGRID) [PMID 30804502]; SRRT (BioGRID) [PMID 30804502]; SRSF1 (BioGRID) [PMID 30804502]; SRSF10 (BioGRID) [PMID 30804502]; SRSF11 (BioGRID) [PMID 30804502]; SRSF2 (BioGRID) [PMID 30804502]; SRSF3 (BioGRID) [PMID 30804502]; SRSF4 (BioGRID) [PMID 30804502]; SRSF5 (BioGRID) [PMID 30804502]; SRSF6 (BioGRID) [PMID 30804502]; SRSF7 (BioGRID) [PMID 30804502]; SRSF8 (BioGRID) [PMID 30804502]; SRSF9 (BioGRID) [PMID 30804502]; SS18L2 (BioGRID) [PMID 30804502]; SSB (BioGRID) [PMID 27248496, 35831314].
H4C4 interacts with SSBP1 (IntAct/BioGRID) [PMID 22453275, 27248496]; SSR1 (BioGRID) [PMID 34079125]; SSR3 (BIND/BioGRID) [PMID 15688037, 30804502]; SSRP1 (IntAct/BioGRID) [PMID 21969370, 24463511, 28514442, 30804502, 33961781, 35271311 and 1 more]; STAG2 (BioGRID) [PMID 27248496, 30804502]; STAR (BIND) [PMID 15765097]; STAU1 (BioGRID) [PMID 30948266]; STEEP1 (BioGRID) [PMID 30804502]; STOM (BioGRID) [PMID 30804502]; STT3B (BioGRID) [PMID 30804502]; SUB1 (BioGRID) [PMID 30804502]; SUCO (IntAct/BioGRID) [PMID 30021884]; SUDS3 (BioGRID) [PMID 30804502]; SUMO1 (BioGRID) [PMID 30804502]; SUMO3 (BioGRID) [PMID 30804502]; SUN2 (BioGRID) [PMID 30804502]; SUPT16H (IntAct/BioGRID) [PMID 24463511, 27248496, 28514442, 30804502, 33961781, 35320725 and 1 more]; SUPT20H (BioGRID) [PMID 30804502]; SUPT3H (BioGRID) [PMID 30804502]; SUPT5H (BioGRID) [PMID 30804502]; SUPT6H (BioGRID) [PMID 30804502]; SUPT7L (BioGRID) [PMID 30804502]; SURF6 (BioGRID) [PMID 30804502]; SUZ12 (BioGRID) [PMID 24457600, 27248496, 30804502]; SVIL (IntAct/BioGRID) [PMID 30021884].
H4C4 interacts with SYDE2 (IntAct/BioGRID) [PMID 30021884]; SYF2 (BioGRID) [PMID 30804502]; SYMPK (BioGRID) [PMID 30804502]; SYNCRIP (BioGRID) [PMID 27248496, 30804502]; SYNE3 (BioGRID) [PMID 34079125]; SYNJ1 (BIND) [PMID 15345777]; TADA2A (BioGRID) [PMID 30804502]; TADA2B (BioGRID) [PMID 30804502]; TADA3 (BIND/BioGRID) [PMID 15688037, 30804502]; TAF1 (BioGRID) [PMID 14731392, 20393127, 27248496, 34056863]; TAF10 (BioGRID) [PMID 30804502]; TAF12 (DIP/BioGRID) [PMID 8598932, 30804502]; TAF15 (BioGRID) [PMID 8598932, 30804502]; TAF1A (BioGRID) [PMID 11163245, 15136563]; TAF1B (BioGRID) [PMID 15136563, 17179179]; TAF1C (BioGRID) [PMID 30804502]; TAF1L (BioGRID) [PMID 30804502]; TAF3 (BioGRID) [PMID 17884155]; TAF4 (BioGRID) [PMID 30804502]; TAF5 (BioGRID) [PMID 27248496, 30804502]; TAF5L (BioGRID) [PMID 30804502]; TAF6 (BioGRID) [PMID 27248496, 30804502]; TAF6L (BioGRID) [PMID 30804502]; TAF7 (BioGRID) [PMID 30804502]; TAF9 (DIP/BioGRID) [PMID 8598932, 30804502].
H4C4 interacts with TAF9B (BioGRID) [PMID 30804502]; TAPBP (BioGRID) [PMID 30804502]; TARDBP (BioGRID) [PMID 30804502]; TASOR (BioGRID) [PMID 30804502]; TBC1D1 (BIND) [PMID 15616580]; TBC1D10B (BioGRID) [PMID 27248496]; TBCD (IntAct/BioGRID) [PMID 30021884]; TBK1 (BioGRID) [PMID 37506885]; TBL1X (BIND/BioGRID) [PMID 12628926, 15601853, 30804502]; TBL1XR1 (BIND/BioGRID) [PMID 12628926, 30804502]; TBL2 (BioGRID) [PMID 30804502]; TBL3 (BioGRID) [PMID 30804502]; TBRG1 (BioGRID) [PMID 30804502]; TBX3 (BIND/BioGRID) [PMID 15616580, 30804502]; TBX5 (BioGRID) [PMID 35182466]; TCERG1 (BioGRID) [PMID 30804502]; TCF19 (BioGRID) [PMID 29042441]; TCF20 (BioGRID) [PMID 27248496, 30804502]; TCF3 (BioGRID) [PMID 30804502]; TCF7L2 (BioGRID) [PMID 30804502]; TCOF1 (BioGRID) [PMID 30804502]; TEAD1 (BioGRID) [PMID 30804502]; TEAD3 (BioGRID) [PMID 30804502]; TECR (BioGRID) [PMID 30804502]; TERF1 (BioGRID) [PMID 30804502].
H4C4 interacts with TERF2 (BioGRID) [PMID 30804502]; TERF2IP (IntAct/BioGRID) [PMID 21044950, 30804502]; TET3 (BioGRID) [PMID 30804502]; TEX101 (IntAct/BioGRID) [PMID 30097533]; TFAM (IntAct/BioGRID) [PMID 22453275, 30804502]; TFAP2A (BioGRID) [PMID 30804502]; TFAP2C (BioGRID) [PMID 30804502]; TFAP2D (BioGRID) [PMID 30804502]; TFAP4 (BioGRID) [PMID 30804502]; TFCP2 (BioGRID) [PMID 30804502, 31501420]; TFE3 (BioGRID) [PMID 30804502]; TFEB (BIND/BioGRID) [PMID 15688035, 30804502]; TFF1 (BIND) [PMID 15019994, 15345777]; TFIP11 (BioGRID) [PMID 30804502]; TFPT (BioGRID) [PMID 30804502]; TGFBR2 (BIND/IntAct) [PMID 15688037, 19088080]; TGOLN2 (BioGRID) [PMID 35696571]; THAP1 (BioGRID) [PMID 30804502]; THAP4 (BioGRID) [PMID 30804502]; THAP7 (BioGRID) [PMID 15561719]; THBS3 (BIND) [PMID 15765097]; THEM6 (BioGRID) [PMID 30804502]; THOC1 (BioGRID) [PMID 30804502]; THOC2 (BioGRID) [PMID 30804502]; THOC3 (BioGRID) [PMID 30804502].
H4C4 interacts with THOC5 (BioGRID) [PMID 30804502]; THOC6 (BioGRID) [PMID 30804502]; THOC7 (BioGRID) [PMID 30804502]; THRAP3 (BioGRID) [PMID 30804502]; TICRR (BioGRID) [PMID 30804502]; TIGD2 (BioGRID) [PMID 30804502]; TIGD5 (BioGRID) [PMID 30804502]; TIMM13 (BioGRID) [PMID 27248496, 30804502]; TIMM50 (BioGRID) [PMID 30804502]; TIMM8A (BioGRID) [PMID 30804502]; TIMM8B (BioGRID) [PMID 30804502]; TIMM9 (BioGRID) [PMID 30804502]; TINF2 (BioGRID) [PMID 30804502]; TJP1 (BioGRID) [PMID 27248496]; TKT (BioGRID) [PMID 27248496]; TLE1 (IntAct) [PMID 24596249]; TLE3 (BioGRID) [PMID 28689657]; TLX3 (BioGRID) [PMID 30804502]; TM4SF4 (BIND) [PMID 15688037]; TMA16 (BioGRID) [PMID 30804502]; TMEM109 (BioGRID) [PMID 30804502]; TMEM201 (BioGRID) [PMID 30804502]; TMEM209 (BioGRID) [PMID 30804502]; TMEM214 (BioGRID) [PMID 30804502]; TMEM237 (BioGRID) [PMID 30804502].
H4C4 interacts with TMEM33 (BioGRID) [PMID 30804502]; TMEM41B (BioGRID) [PMID 30804502]; TMEM50B (BIND) [PMID 15345777]; TMF1 (IntAct) [PMID 24502978]; TMOD1 (BioGRID) [PMID 33961781]; TMPO (BioGRID) [PMID 28902428, 30804502]; TMTC3 (BioGRID) [PMID 30804502]; TNF (BIND) [PMID 15688035]; TNFAIP3 (BIND) [PMID 15688035]; TNFRSF10B (BIND) [PMID 15765097]; TNFRSF1A (IntAct) [PMID 14743216]; TNPO2 (BioGRID) [PMID 27248496]; TOMM70 (IntAct) [PMID 36217030]; TONSL (IntAct/BioGRID) [PMID 27248496, 28514442, 30804502, 33961781]; TOP1 (BioGRID) [PMID 30804502]; TOP2A (BioGRID) [PMID 27248496, 30804502, 35271311]; TOP2B (BioGRID) [PMID 30804502]; TOP3A (BioGRID) [PMID 30804502]; TOPBP1 (BIND/BioGRID) [PMID 15688037, 24239288, 30804502]; TOR1AIP1 (BioGRID) [PMID 30804502]; TOX4 (BioGRID) [PMID 30804502]; TP53 (BioGRID) [PMID 32807901]; TP53BP1 (IntAct/DIP/BioGRID) [PMID 16415788, 17190600, 22373579, 23377543, 23760478, 25579814 and 4 more]; TP53INP1 (BIND) [PMID 15765097]; TPT1 (IntAct) [PMID 27607350].
H4C4 interacts with TPX2 (BioGRID) [PMID 30804502]; TRA2A (BioGRID) [PMID 30804502]; TRA2B (BioGRID) [PMID 30804502]; TRAM1 (BioGRID) [PMID 30804502]; TRERF1 (BIND) [PMID 15688035]; TREX1 (BIND/BioGRID) [PMID 15688037, 30804502]; TRIM23 (BioGRID) [PMID 35844135]; TRIM24 (IntAct/DIP/BioGRID) [PMID 21164480, 21531907, 31753913]; TRIM25 (IntAct) [PMID 22810585]; TRIM27 (BioGRID) [PMID 30804502]; TRIM28 (DIP/BioGRID) [PMID 21531907, 30804502, 32402252]; TRIM29 (BioGRID) [PMID 26095369, 26381412]; TRIM31 (BioGRID) [PMID 34650049]; TRIM33 (DIP) [PMID 21531907]; TRIM37 (BioGRID) [PMID 33194618]; TRIM55 (BIND) [PMID 15765097]; TRIM67 (BioGRID) [PMID 36215168]; TRIP12 (BioGRID) [PMID 27248496, 30804502]; TRIP4 (BioGRID) [PMID 27684187]; TRMT112 (BioGRID) [PMID 30804502]; TRRAP (IntAct/BioGRID) [PMID 24463511, 27248496, 30804502]; TSPYL1 (BioGRID) [PMID 27248496]; TSPYL5 (IntAct/BioGRID) [PMID 24981860, 35772497]; TTC1 (BioGRID) [PMID 22863883]; TTF1 (BioGRID) [PMID 30804502].
H4C4 interacts with TTF2 (BioGRID) [PMID 30804502]; TTN (BioGRID) [PMID 30804502]; TUBA1A (BioGRID) [PMID 30804502]; TUBA1C (BioGRID) [PMID 27248496, 35831314]; TUBA3C (IntAct/BioGRID) [PMID 28514442]; TUBA3D (IntAct) [PMID 28514442]; TUBB (BioGRID) [PMID 27248496]; TUBB2A (BioGRID) [PMID 30804502]; TUBB4B (BioGRID) [PMID 27248496, 30804502, 35831314]; TUBB8 (BioGRID) [PMID 30804502]; TUBG1 (BioGRID) [PMID 23443559, 27248496]; TWIST1 (IntAct) [PMID 21983900, 24525235]; U2AF1 (BioGRID) [PMID 27248496, 30804502]; U2AF2 (BioGRID) [PMID 27248496, 30804502]; U2SURP (BioGRID) [PMID 27248496, 30804502]; UBA1 (BioGRID) [PMID 27248496]; UBA52 (IntAct/BioGRID) [PMID 30021884]; UBB (BioGRID) [PMID 30021884]; UBC (BioGRID) [PMID 30021884]; UBE2I (BioGRID) [PMID 14578449, 30804502]; UBE2O (BioGRID) [PMID 36273042]; UBN1 (BioGRID) [PMID 30804502]; UBN2 (BioGRID) [PMID 30804502]; UBP1 (BioGRID) [PMID 30804502]; UBQLN1 (BioGRID) [PMID 27248496].
H4C4 interacts with UBQLN2 (BioGRID) [PMID 30442662]; UBQLN4 (BioGRID) [PMID 27248496, 30804502]; UBR7 (BioGRID) [PMID 30923315, 34786730]; UBTF (BioGRID) [PMID 30804502]; UCHL5 (BioGRID) [PMID 21800051, 30804502]; UFL1 (BioGRID) [PMID 32807901]; UHRF1 (BioGRID) [PMID 30804502]; UIMC1 (BioGRID) [PMID 30804502]; ULBP3 (BIND) [PMID 15688035]; UQCRH (BioGRID) [PMID 30804502]; URB1 (BIND/BioGRID) [PMID 15345777, 30804502]; URB1-AS1 (BIND) [PMID 15345777]; USF1 (BioGRID) [PMID 30804502]; USF2 (BioGRID) [PMID 30804502]; USF3 (IntAct/BioGRID) [PMID 30021884]; USP14 (BioGRID) [PMID 30425250]; USP15 (BioGRID) [PMID 31952546]; USP16 (BioGRID) [PMID 21090589]; USP18 (BioGRID) [PMID 29285303]; USP3 (BioGRID) [PMID 30804502]; USP36 (BioGRID) [PMID 30804502]; USP39 (BioGRID) [PMID 30804502]; USP42 (BioGRID) [PMID 30804502]; USP48 (BioGRID) [PMID 27248496, 33903120]; USP7 (BioGRID) [PMID 27248496, 30804502].
H4C4 interacts with UTP15 (IntAct/BioGRID) [PMID 30021884]; UTP18 (BioGRID) [PMID 30804502]; UTP20 (BioGRID) [PMID 30804502]; UTP4 (BioGRID) [PMID 30804502]; UTRN (BioGRID) [PMID 27248496]; VAMP5 (BioGRID) [PMID 30804502]; VAPA (BioGRID) [PMID 30804502, 35271311]; VAPB (BioGRID) [PMID 30804502]; VARS1 (BioGRID) [PMID 27248496]; VCAM1 (IntAct/BioGRID) [PMID 19738201, 22623428]; VCP (BioGRID) [PMID 35562734]; VCPIP1 (BioGRID) [PMID 30804502]; VEZF1 (BioGRID) [PMID 30804502]; VHL (BIND/BioGRID) [PMID 15688037, 22234250, 30804502]; VIM (BioGRID) [PMID 27248496, 30804502]; VIRMA (BioGRID) [PMID 29507755]; VKORC1 (BioGRID) [PMID 30804502]; VPS72 (IntAct/BioGRID) [PMID 24463511, 30804502]; VRK1 (BioGRID) [PMID 28927264]; VRK2 (BioGRID) [PMID 30804502]; VRK3 (BioGRID) [PMID 28927264, 30804502]; VWF (IntAct/BioGRID) [PMID 30021884]; WAC (BioGRID) [PMID 30804502]; WBP2 (BioGRID) [PMID 27578003]; WDR18 (BioGRID) [PMID 30804502].
H4C4 interacts with WDR19 (BIND) [PMID 15616580]; WDR3 (BioGRID) [PMID 30804502]; WDR33 (BioGRID) [PMID 30804502]; WDR36 (BioGRID) [PMID 30804502]; WDR4 (IntAct/DIP/BioGRID) [PMID 26751069]; WDR43 (BioGRID) [PMID 30804502]; WDR5 (BioGRID) [PMID 24360965, 30804502, 33022573]; WDR75 (BioGRID) [PMID 30804502]; WDR76 (BioGRID) [PMID 27248496, 30804502, 31353912]; WDR77 (IntAct/DIP) [PMID 20951943, 23071334, 26912361]; WDR82 (BioGRID) [PMID 27248496, 30804502]; WDR89 (BioGRID) [PMID 30804502]; WIZ (BioGRID) [PMID 27248496, 30804502, 33961781]; WNK1 (BIND) [PMID 15616580]; WRN (BioGRID) [PMID 30804502]; WRNIP1 (BIND) [PMID 15688035]; WTAP (IntAct/BioGRID) [PMID 29507755, 30804502]; WWP1 (BioGRID) [PMID 35264565]; WWP2 (BioGRID) [PMID 25071155, 31048545]; WWTR1 (BioGRID) [PMID 30804502]; XAB2 (BioGRID) [PMID 30804502]; XPC (IntAct/BioGRID) [PMID 27248496, 28514442, 30804502, 33961781]; XPO1 (BioGRID) [PMID 27248496]; XPO7 (BioGRID) [PMID 22863883]; XRCC1 (BioGRID) [PMID 30804502].
H4C4 interacts with XRCC4 (BioGRID) [PMID 35831314]; XRCC5 (IntAct/BioGRID) [PMID 24463511, 27248496, 30804502]; XRCC6 (IntAct/BioGRID) [PMID 24463511, 27248496, 30804502]; XRN2 (BioGRID) [PMID 30804502]; YAF2 (BioGRID) [PMID 30804502]; YAP1 (BioGRID) [PMID 27684187, 30804502, 31501420]; YARS1 (BioGRID) [PMID 27248496]; YBX1 (BioGRID) [PMID 27248496]; YBX3 (BioGRID) [PMID 35831314]; YEATS2 (BioGRID) [PMID 30804502]; YEATS4 (BioGRID) [PMID 30804502]; YIPF5 (BioGRID) [PMID 30804502]; YLPM1 (BioGRID) [PMID 30804502]; YTHDC1 (BioGRID) [PMID 30804502]; YWHAB (BioGRID) [PMID 27248496]; YWHAE (BioGRID) [PMID 19766566, 20462248]; YWHAG (IntAct) [PMID 32814053]; YWHAQ (BioGRID) [PMID 15161933, 20618440, 27248496]; YWHAZ (IntAct/BioGRID) [PMID 15161933, 19766566, 20618440, 27248496]; YY1 (IntAct/BioGRID) [PMID 30021884, 30804502]; ZBED4 (BioGRID) [PMID 30804502]; ZBTB14 (BioGRID) [PMID 30804502]; ZBTB17 (BioGRID) [PMID 30804502]; ZBTB20 (BioGRID) [PMID 30804502]; ZBTB39 (BioGRID) [PMID 30804502].
H4C4 interacts with ZBTB44 (BioGRID) [PMID 30804502]; ZBTB7A (BioGRID) [PMID 30804502]; ZBTB7B (BioGRID) [PMID 30804502]; ZC3H11A (BioGRID) [PMID 30804502]; ZC3H13 (BioGRID) [PMID 30804502]; ZC3H14 (BioGRID) [PMID 30804502]; ZC3H18 (IntAct/BioGRID) [PMID 29298432, 30804502]; ZC3H8 (BioGRID) [PMID 30804502]; ZC3HAV1 (BioGRID) [PMID 30804502]; ZCCHC7 (BioGRID) [PMID 30804502]; ZCCHC8 (BioGRID) [PMID 30804502]; ZFAT (BIND) [PMID 15765097]; ZFC3H1 (BioGRID) [PMID 30804502]; ZFP64 (BioGRID) [PMID 30804502]; ZFR (BioGRID) [PMID 27248496, 30804502]; ZFX (BioGRID) [PMID 30804502]; ZIC5 (BioGRID) [PMID 30804502]; ZKSCAN8 (BioGRID) [PMID 30804502]; ZMYM2 (BioGRID) [PMID 27248496, 30804502]; ZMYM3 (BioGRID) [PMID 27248496, 30804502]; ZMYM4 (BioGRID) [PMID 30804502]; ZMYND11 (BioGRID) [PMID 25593309, 35705031]; ZMYND8 (BioGRID) [PMID 25593309, 26655721, 27248496, 30804502, 31753913]; ZNF106 (BioGRID) [PMID 30804502]; ZNF146 (BioGRID) [PMID 30804502].
H4C4 interacts with ZNF148 (BioGRID) [PMID 30804502]; ZNF205 (BioGRID) [PMID 30804502]; ZNF219 (BioGRID) [PMID 30804502]; ZNF221 (BioGRID) [PMID 30804502]; ZNF276 (BioGRID) [PMID 30804502]; ZNF281 (BioGRID) [PMID 30804502]; ZNF318 (BioGRID) [PMID 30804502]; ZNF319 (BioGRID) [PMID 30804502]; ZNF326 (BioGRID) [PMID 30804502]; ZNF330 (BioGRID) [PMID 34079125]; ZNF395 (BioGRID) [PMID 30804502]; ZNF48 (BioGRID) [PMID 30804502]; ZNF512B (BioGRID) [PMID 30804502, 33961781]; ZNF598 (BioGRID) [PMID 28685749]; ZNF609 (BioGRID) [PMID 30804502]; ZNF629 (BioGRID) [PMID 30804502]; ZNF638 (BioGRID) [PMID 30804502]; ZNF644 (BioGRID) [PMID 30804502]; ZNF668 (BioGRID) [PMID 30804502]; ZNF687 (BioGRID) [PMID 30804502]; ZNF727 (BioGRID) [PMID 29104064]; ZNF740 (BioGRID) [PMID 30804502]; ZNF768 (BioGRID) [PMID 30804502]; ZNF845 (BioGRID) [PMID 30804502]; ZNHIT1 (BioGRID) [PMID 30804502].
H4C4 interacts with ZRANB1 (BioGRID) [PMID 35944360]; ZSCAN21 (BioGRID) [PMID 30804502]; ZSCAN29 (BioGRID) [PMID 30804502]; ZSCAN30 (BioGRID) [PMID 30804502]; ZSCAN5A (BioGRID) [PMID 30804502]; ZYX (BioGRID) [PMID 22863883]; ZZZ3 (BioGRID) [PMID 30804502].
H4C4 is affected by double-stranded DNA (IntAct) [PMID 14681455, 20498094, 21812398, 24311584, 26694698]; double-stranded DNA fragment (IntAct) [PMID 14681455, 18097444, 23324462].
H4C4 is in a complex with ASF1A (CORUM) [PMID 14718166, 22407294]; ASF1B (CORUM) [PMID 14718166]; CALM1 (CORUM) [PMID 16522924]; CALM2 (CORUM) [PMID 16522924]; CALM3 (CORUM) [PMID 16522924]; CALR (CORUM) [PMID 16522924]; CDAN1 (CORUM) [PMID 22407294]; CENPA (IntAct/CORUM) [PMID 14681455, 18097444, 21478274, 23324462, 27499292]; CENPB (CORUM) [PMID 27499292]; CENPC (CORUM) [PMID 27499292]; CENPH (CORUM) [PMID 27499292]; CENPI (CORUM) [PMID 27499292]; CENPL (CORUM) [PMID 27499292]; CENPN (CORUM) [PMID 27499292]; CENPT (CORUM) [PMID 27499292]; CHAF1A (CORUM) [PMID 14718166]; CHAF1B (CORUM) [PMID 14718166]; CREBBP (CORUM) [PMID 15607978]; DNTT (CORUM) [PMID 12786946]; DNTTIP2 (CORUM) [PMID 12786946]; EIF3L (CORUM) [PMID 16522924]; H2AC1 (CORUM) [PMID 27499292]; H2AC20 (CORUM) [PMID 12786946]; H2AC4 (IntAct) [PMID 14681455, 18097444, 20498094, 21812398, 23324462, 26694698]; H2AC8 (IntAct) [PMID 14681455, 18097444, 20498094, 21812398, 23324462, 26694698].
H4C4 is in a complex with H2AX (CORUM) [PMID 16522924]; H2AZ1 (IntAct) [PMID 14681455, 24311584]; H2AZ2 (IntAct) [PMID 14681455, 24311584]; H2BC11 (IntAct) [PMID 14681455, 18097444, 20498094, 21812398, 23324462, 24311584 and 1 more]; H2BC14 (CORUM) [PMID 16522924]; H2BC21 (CORUM) [PMID 12786946]; H2BC26 (CORUM) [PMID 16522924]; H2BC3 (CORUM) [PMID 16522924, 27499292]; H3-3A (CORUM) [PMID 14718166]; H3-3B (CORUM) [PMID 14718166]; H3-4 (IntAct) [PMID 14681455, 20498094]; H3C1 (IntAct/CORUM) [PMID 12786946, 14681455, 14718166, 15607978, 21812398, 22407294 and 2 more]; H3C10 (IntAct/CORUM) [PMID 12786946, 14681455, 14718166, 15607978, 21812398, 22407294 and 2 more]; H3C11 (IntAct/CORUM) [PMID 12786946, 14681455, 14718166, 15607978, 21812398, 22407294 and 2 more]; H3C12 (IntAct/CORUM) [PMID 12786946, 14681455, 14718166, 15607978, 21812398, 22407294 and 2 more]; H3C13 (IntAct) [PMID 14681455, 26694698]; H3C14 (IntAct) [PMID 14681455, 26694698]; H3C15 (IntAct) [PMID 14681455, 26694698]; H3C2 (IntAct/CORUM) [PMID 12786946, 14681455, 14718166, 15607978, 21812398, 22407294 and 2 more]; H3C3 (IntAct/CORUM) [PMID 12786946, 14681455, 14718166, 15607978, 21812398, 22407294 and 2 more]; H3C4 (IntAct/CORUM) [PMID 12786946, 14681455, 14718166, 15607978, 21812398, 22407294 and 2 more]; H3C6 (IntAct/CORUM) [PMID 12786946, 14681455, 14718166, 15607978, 21812398, 22407294 and 2 more]; H3C7 (IntAct/CORUM) [PMID 12786946, 14681455, 14718166, 15607978, 21812398, 22407294 and 2 more]; H3C8 (IntAct/CORUM) [PMID 12786946, 14681455, 14718166, 15607978, 21812398, 22407294 and 2 more]; HAT1 (CORUM) [PMID 14718166].
H4C4 is in a complex with HES1 (CORUM) [PMID 15607978]; HIRA (CORUM) [PMID 14718166]; HJURP (CORUM) [PMID 21478274, 27499292]; HNRNPR (CORUM) [PMID 16522924]; HSPA5 (CORUM) [PMID 16522924]; IPO4 (CORUM) [PMID 14718166, 22407294]; KAT2B (CORUM) [PMID 15607978]; MCM2 (CORUM) [PMID 26186914]; NASP (CORUM) [PMID 14718166]; NONO (CORUM) [PMID 15607978]; NPM1 (CORUM) [PMID 16522924]; PABPC1 (CORUM) [PMID 16522924]; PARP1 (CORUM) [PMID 15607978]; POLR2A (CORUM) [PMID 15607978]; PTCD3 (CORUM) [PMID 16522924]; RBBP4 (CORUM) [PMID 14718166]; RSF1 (CORUM) [PMID 27499292]; SRC (CORUM) [PMID 15607978]; SRSF1 (CORUM) [PMID 26186914]; SSB (CORUM) [PMID 16522924]; SSRP1 (CORUM) [PMID 16522924, 27499292]; SUPT16H (CORUM) [PMID 16522924, 27499292]; YBX3 (CORUM) [PMID 16522924].